# Variant ABeta2M amyloidosis ORPHA:314652

Organism: Homo sapiens
Source: Enrichr library Orphanet Augmented 2021
Set type: genes associated with a disease
Resource: http://www.orphadata.org/

Genes (101):
ALOX5AP, APOBEC3G, APOL3, APOL6, ARHGDIB, B2M, BCL2A1, BIN2, BIRC3, BTN3A1, BTN3A2, BTN3A3, CARD16, CASP1, CASP4, CCL5, CD2, CD48, CD52, CD53, CD69, CLEC2B, CTSS, CYTH4, CYTIP,
DAZAP2, DOK2, DTX3L, ELF1, EPSTI1, EVI2A, EVI2B, FCMR, FYB1, GBP1, GBP2, GBP3, GBP5, GIMAP2, GMFG, GPR65, HCLS1, HCST, IFI35, IFI44, IFIH1, IL10RB, IL2RG, IRAK4, IRF1,
IRF2, IRF9, ISG20, JAML, LAPTM5, LPXN, LSP1, LY96, MR1, NLRC5, NMI, OAS1, OAS2, OSTF1, P2RY10, PARP9, PATL2, PHF11, PLAAT4, PLEK, PSMB10, PSMB8, PSMB9, PSME1, PTPN22,
RAB27A, RTP4, SAMD9, SAMD9L, SASH3, SELL, SELPLG, SLAMF1, SP100, SP110, SP140L, SQOR, SRGN, STK17B, STX11, TAGAP, TAP1, TAPBPL, TLR1, TMEM71, TNFRSF14, TNFSF10, TRIM38, UBA7, VNN2,
VSIR
